Organism: Xenopus laevis
Source: Alliance of Genome Resources disease annotations
Evidence codes: IEA electronic annotation

Associated genes (2):
- cyp24a1.L (cytochrome P450 family 24 subfamily A member 1 L homeolog): marker via orthology, IEA based on CYP24A1 (Hsa)
- cyp24a1.S (cytochrome P450 family 24 subfamily A member 1 S homeolog): marker via orthology, IEA based on CYP24A1 (Hsa)

Further genes annotated to more specific terms (4):
- bsg.L (basigin (Ok blood group) L homeolog)
- bsg.S (basigin (Ok blood group) S homeolog)
- tp53.L (tumor protein p53 L homeolog)
- tp53.S (tumor protein p53 S homeolog)

Disease: ovary adenocarcinoma
An ovarian carcinoma that derives from epithelial cells of glandular origin.
Identifier: DOID:3713
Synonyms: adenocarcinoma of the ovary; ovarian adenoacanthoma; ovarian adenocarcinoma
Parent terms: is a adenocarcinoma; is a ovarian carcinoma
Child terms with annotated genes: ovary serous adenocarcinoma (4)
